Transcription factor: SNAPC2 (small nuclear RNA activating complex polypeptide 2)
Species: Homo sapiens
Database: ChEA3 tissue library, innate immunity
Content: genes co-expressed with the factor in samples of this tissue

Co-expressed genes (300):
FADD, SLC10A3, TOLLIP, PWWP2B, RALY, HPS1, BAX, UBL4A, BRI3, SHARPIN, TNFRSF14, MAP1S, CARD19, SSNA1, DEDD2, RBM42, STXBP2, LYPLA2, ABHD17A, RNPEPL1, TWF2, AUP1, AGPAT2, POLR2E, TUBGCP2,
COMMD5, ABHD11, SLC66A1, TMUB1, C11orf24, ARPC4, SPI1, RNASEK, NR1H2, SLC66A2, TMED9, DPP7, SPNS1, ARF5, SLC39A3, CTDSP1, LAMTOR1, GPX1, TRAPPC1, CHMP1A, KIAA2013, ZFYVE19, SLC61A1, PPP4C, C11orf68,
C8orf58, RIN3, GNPTG, TFIP11, DOK1, GNB2, B3GAT3, TPGS1, ABHD12, CPTP, BRMS1, GGA1, HPS6, EML3, NAA60, MBD3, TMEM250, CDIPT, GAS2L1, LRFN4, ZNF524, ARL6IP4, ABCF3, RNH1, STARD3,
TRAPPC14, DUSP23, CCNQ, GRN, BRICD5, VKORC1, TBC1D22A, IRF3, CISD3, POLD4, ATP6V0D1, SLC8B1, PHF23, ZBTB45, ATP6V0E1, PPP1R12C, KXD1, VPS18, HEBP1, AP5Z1, DRAP1, TFEB, EIF3G, SPSB2, RABEP2,
TYROBP, PFN1, ECI1, FASTK, FXYD5, CCDC61, IKBKG, IFFO1, PYM1, C3orf62, HOMER3, P2RY11, SUMO3, POLL, HS1BP3, NAGPA, ALKBH4, CAPNS1, ZNF668, RFNG, SCAMP2, VAMP8, TMEM150A, AP2S1, MYL5,
ATOSB, MIER2, TMEM265, SLC35C1, RPUSD1, TESK1, FERMT3, CORO1B, PGP, COPE, EIF2B4, NELFB, LGALS1, VPS28, JTB, TMEM115, SMIM29, DAGLB, RAB1B, TPRG1L, REEP4, SNX8, BRAT1, POLR2J, TPD52L2,
RASAL1, CHCHD1, RGS10, C14orf119, DHRS7B, TPBGL, EMC10, PDXK, IGFLR1, REX1BD, SH3TC1, CHMP6, CCS, URM1, SLC2A8, CLN6, GPAA1, BABAM1, CD2BP2, SERTAD1, LYL1, CFL1, KREMEN2, TANGO2, ABTB1,
UBTD1, SH3GL1, NPC2, STK32C, PRR13, BLVRB, OAZ1, ARPC1B, NADSYN1, CORO7, GET3, GSTO1, ESRRA, LTBR, HDAC11, TNFSF12, TMEM147, TMEM259, STX10, CHST13, KLF16, RAB4B, ABI3, NDUFS7, RNF166,
PMPCA, MPDU1, CYBA, CD151, UBAC1, SERF2, ZDHHC12, S100A6, GABARAP, SURF1, ADCK5, SORBS3, IER5L, STYXL1, CIB1, ATP6V1F, MRPL43, TMEM203, ADAT3, PPP1R37, MTMR14, SLC39A4, CIAO2B, PLEKHO2, COMT,
FLYWCH2, DOK2, RILP, STUB1, FAM151A, LMF2, PGAP6, SIGIRR, CNPY3, RENBP, C19orf53, COMMD7, NDUFAF3, BCKDK, IFI30, GHDC, PRSS36, TAFAZZIN, CCDC137, TELO2, C8orf82, ITPK1, GLMP, PHAF1, CFAP410,
ABHD16B, ADRM1, FAM32A, LMNA, SLC25A19, CTDNEP1, SLC68A1, NTAN1, WBP2, PNKP, COX8A, MAP3K11, CST3, ZNF414, RNF25, RHBDD3, AGAP3, ORAI1, CTSZ, SIRT6, TALDO1, CAPN10, MRPL38, SLC52A2, ZNF511,
CLCN7, RPP25L, SRA1, HDAC10, DHRS4, TSPAN4, RP11-178C3.1, BBLN, CCDC106, ANAPC2, UBE2J2, THAP11, ZFPL1, ARL2, MRPL28, SGTA, SPATA2L, SIPA1, RNF135, EIF3K, BTBD6, PHETA1, SLC25A39, WDR83OS, HPCAL1
